Retroviridae Infections
Rattus norvegicus, Rat Genome Database disease ontology annotations

Virus diseases caused by the RETROVIRIDAE.

Identifier: DOID:9006644
Synonyms: Retroviridae Infection; Retrovirus Infection; Retrovirus Infections
Parent terms: is a RNA Virus Infections
Child terms with annotated genes: Deltaretrovirus Infections (14); Avian Sarcoma (1); Lentivirus Infections (203); Murine Acquired Immunodeficiency Syndrome (6)
Evidence codes: ISO sequence orthology

Genes annotated directly (5):
- Il10 (interleukin 10): ISO PMID:11369878
- Aicda (activation-induced cytidine deaminase): exacerbates, ISO PMID:16782033 | treatment, ISO PMID:25378499
- Bst2 (bone marrow stromal cell antigen 2): ISO PMID:22284121; ISO PMID:24872193 | disease progression, ISO PMID:28381565
- Atm (ATM serine/threonine kinase): ameliorates, ISO PMID:15661267
- Cd274 (CD274 molecule): treatment, ISO PMID:24187568

Further genes annotated to more specific terms (210):
RT1-CE15, Il21r, Notch4, Il27, Arhgdia, Nefm, Tnfrsf18, Srf, Psmd6, Mbl2, Il17d, Tlr3, Kir3dl1, Ppib, Myh9, Oprm1, RT1-Ba, Cr2, Olig2, Hsp90aa1, Ifnl1, Abce1, Sigmar1, Hp, Ppia,
Plaur, Clec4m, Clic1, Prf1, Pla2g2a, Ogg1, Eif4ebp1, Npy, Nutf2, Agtr2, Trim5, Ccl4, Cdk5, Il2, Egf, Psma5, U2af1, Gc, Ctla4, Cd40lg, Psmc3, Adipoq, Nup88, Ipo7, Psmd3,
Mdm2, Cd4, Tnfrsf1a, Cd28, Slc6a4, Hspa9, Igf2, Psma6, Trem1, Lck, Lmna, Alb, Apobec3, Tnfrsf1b, C3, Dnajc7, Psmb4, Srsf1, Socs3, Selp, Nphs1, RT1-CE16, Cdc42, Ncr1, Prpf8,
Mir190b, Nefl, Mtor, Ifna1, Lyn, Ddx1, Adrb2, Bace1, Mmp2, Tnfrsf8, Cops6, Rab11b, Cyp2b3, Cx3cr1, Irak1, Rab32, Rnasel, Sfpq, Klrk1, Hsph1, Cd68, Eif3b, Pdcd1, Ccr2, Hdgf,
Ccl11, Nfkb1, Ifng, Eif4a1, Ran, Pdgfb, Yy1, Grpel1, Ccr3, Agtr1a, Arhgdib, Ccl3, Bax, Eif6, Adrb3, Pomc, Psmd13, Gtf3a, Cxcl12, Ncr3, Apoa1, Cdkn1a, Mir150, Mfn1, Cxcl10,
Ccl5, Psme3, Abcb1a, Bcl2, Cct7, Hspb1, Mmp1, Hsp90ab1, Alyref, Nfkbia, Il21, Map2, Serpina1, Cxcr1, Taf9, Il18, Arap3, Kpnb1, Ddx3x, Srsf9, Snrpd3, Abcb1b, Slc11a1, Foxp3, Irs1,
Insr, Ptch1, Psma4, Psme2, Cd8a, Il1a, Arhgap44, Fcgr3a, App, Vdr, Il6, Sting1, Odc1, Zeb1, Psmd8, Kmt2e, Ephb2, Psme4, Cct5, Arhgap4, Psmb10, Sf3a3, Fcer2, Hspd1, Emg1,
Ccr5, Rhob, Maz, Psme1, Mki67, RT1-Da, Crp, Cd40, Cd209d, Epo, Hnrnpa1, Sirt1, Zmpste24, Il1b, Il2ra, Tnf, Ido1, Aph1b, Ercc2, Ranbp1, RT1-Db1, Ccl2, Lepr, Cd163, RT1-Bb,
Bag3, Psmc5, Birc3, Socs1, Fas, Cct3, Ilf2, Birc2, Gadd45a, Il15
